Primary Effusion Lymphoma
Homo sapiens, DisGeNET, all sources

UMLS: C1292753
Class: Neoplastic Process

Score 0.1 to 0.3 (1):
- IL6 (interleukin 6)

Score below 0.1, mostly text-mined (168):
MYC, VEGFA, STAT3, CTNNB1, IRF4, BCL6, TNFRSF8, HGF, HIF1A, IL10, MET, TP53, ADRA1A, ADRA2B, BCL2, PRDM1, BRS3, CASP8, CDKN1B, CDKN2A, CDKN3, MAPK14, ATN1, EDNRA, F10,
FGF2, GPR42, ICAM1, MCL1, MDM2, NFE2L2, NOTCH1, NTRK1, PCNA, POU2F2, PRKAA1, PRKAA2, PRKAB1, PTGS2, SDC1, SLC22A2, SSTR4, TNF, XBP1, XBP1P1, USP7, CFLAR, LPAR2, PDLIM7, TRIM28,
IKZF1, CXCR6, CRBN, SPHK2, ACKR3, VKORC1, AKT1, BIRC5, OPN1SW, BRAF, BSG, CALR, CASP3, CAT, CCK, CCND2, MS4A1, CD86, CD47, CDK1, CCR5, CRK, CTSD, DHFR, DNASE1,
EPHA2, EPHA7, EPHB2, FHIT, FKBP4, MTOR, FUS, GABPA, GSK3B, GTF2H4, HLA-C, IGF2R, IL1B, IL6R, IL6ST, IL13, IRAK1, IRF5, LGALS1, LIF, LTA4H, MNDA, MT-CO2, NCAM1, NFKB2,
GNE, PAEP, PAX5, PLXNB1, POMC, POU2AF1, PRKCZ, MAPK1, PTPRC, CLIP1, CXCL12, SELPLG, SUMO2, STAT6, PPP1R11, TGFBR2, THBS1, TRAF6, TYRO3, UCHL1, VDR, CLIP2, XK, XPO1, XRCC5,
AIMP2, TCL1A, FADD, TNFRSF10B, IL18R1, SPHK1, SQSTM1, MSC, GRAP2, ABCG2, TCL1B, LRPPRC, EBI3, CIB1, KAT5, AHSA1, MALT1, CNTRL, CDC42EP1, PSIP1, IKZF3, NLRP1, SIRT1, BRD4, SMUG1,
CORO1C, RNF19A, POLDIP2, PABPC1, BBC3, CD274, OSGIN1, WWOX, KRT20, FAM107B, SESN2, PWWP3A, BMS1P20, AIRN, MIR711, INAFM2, MTCO2P12, H3P42
